Organism: Homo sapiens
Source: Harmonizome dataset TargetScan Predicted Nonconserved microRNA Targets
Set type: microRNA
Association: target gene-microRNA associations predicted using nonconserved miRNA seed sequences
Measurement: association by computational motif search

Genes (348):
NR2E3 DUSP18 LMOD3 C2CD4A TRDN AUNIP TGM2 CNRIP1 ATP12A STARD8 CERCAM KAZN ITSN2 BTN3A1 RBM34 C18orf32 FGL2 AP4S1 MMP3 MRPL24 CHP2 TM2D2 OLIG1 VPS53 AGTPBP1
LIN7B ZIM3 GPATCH2 WWP2 GLO1 MCHR2 MAP10 CNTNAP3B SUSD1 SGMS1 MUC17 SDC2 ZSCAN26 CYP2U1 GABRA1 AGFG1 KLHL2 PPP2R1B SPACA4 RPL17-C18orf32 CNTNAP3 MMAA BBIP1 RNF11 SLC12A3
GINS4 GBP3 SERF1B TRIM55 SERF1A PNPLA4 XIRP2 GCA MIOS ADAMTSL5 MTPAP LSM5 RCCD1 FIGNL1 PNPO ABT1 SFR1 REEP5 RNASEL MRPL43 NMUR2 MRGPRX3 VSX1 FKBP5 CEP70
ZNF74 ERAP1 LTV1 DPYD PKHD1 TMEM138 NIPA1 CLEC4D VCPKMT C9orf72 BCL2L15 CXCL6 PDE1B SYT10 MYO5C NPHP3 TBC1D8B MSTO1 COX8C FAM53A C1orf52 SYT16 SCLT1 CAAP1 RD3
DLEC1 SLC2A2 FNBP1L COMMD6 TRAF4 TMEM192 CASP8 GNB4 PTH NXF1 FBXO31 PSG3 C8orf34 KLK7 ANTXR1 STOM SLC11A1 VWA8 SENP1 PCDHA1 PCDHA6 PCDHA7 PCDHA4 PCDHA5 PCDHA8
PCDHA9 PXDN PCDHA3 PEX16 PCDHA2 PCDHA13 PCDHA12 PCDHA11 MED17 RPGR ADAT2 PCDHA10 AGGF1 PCDH15 CLEC12B SZT2 ABCA10 KCNH8 PCDHAC1 DPY19L3 ZKSCAN4 PCDHAC2 UFD1 CNTN3 CTSK
EDA2R RNH1 CTSS TMEM154 MPZL2 HIP1R ALG6 NR2C2AP ENSA CTAGE4 GNPTAB CTAGE9 GNPDA2 EPHA5 LONP2 ABCG2 GALNT3 EIF2S1 KRT23 SHTN1 RPS6KA5 ARSL GPCPD1 BUD23 APRG1
IHO1 CNOT4 PON2 TRIM22 KRT76 NLRP3 UTS2B PIGM CLXN MSR1 PUDP RBM12B CAMK2N1 NFE2L1 ESR1 TCEAL7 CTAGE6 FBXL22 CMTR2 GGCX IFIT5 UCP3 ARL13B TNFRSF10B OLFM3
PRDM6 NSD2 DORIP1 NAPEPLD SDHAF2 HTR5A ADHFE1 ZNF12 FCMR PDZD11 APBB2 MLC1 ANGEL2 PATE2 ZBTB38 TEX56P NPL ZNF239 GOLM1 FBXL5 LAMTOR5 MMP23B LRRC10 C21orf58 PELO
AGTR2 MYO10 MAGI3 DMP1 PAF1 DNAH12 BCL10 APOBEC4 BDH1 ARHGAP5 EIF5A2 PF4V1 CYP4V2 SMAD1 ATP2B1 H2AJ CPNE1 SRGAP2 SCARA5 MYO19 UBE2B SEMA4D SCRN3 ESS2 C16orf89
SART1 F2RL3 C6orf141 RSAD2 CCDC137 METTL14 ZFP3 ZNF671 SPARC FBLN1 PPP3CA COA5 AGA OR2W5 ITPRID2 ZNF445 INPP5F MICU3 FIBIN SPECC1 BTN3A2 SCN2B RNASEH2B USP47 BRWD1
KMT5B CYP4F3 FBXO40 USP9X DHRS12 NOSTRIN PAG1 SLK CCP110 NFATC2IP LIAS CHRFAM7A MAN1C1 STBD1 OR7D2 C3orf38 SLTM SLC35F5 PDGFD GPR26 AOPEP C11orf58 PKMYT1 GMEB1 HNF4G
HRH4 DNM1L CHRNA7 STK33 MVK UBE3A LINC01565 DCUN1D5 SPIDR PLEKHG7 ADARB1 LRRC45 ABRA TMEM220 HESX1 AHCTF1 NIBAN1 ATP8B1 HARS1 SOD2 PLIN1 ZNF473 AADAC KIAA0319 IPO8
PTGER4 GIPC2 NPM1 SCCPDH C8A RBBP7 SUGP2 CLSTN1 KIF14 ANKRD28 GUCY1A1 WDR33 EEPD1 STK11IP FAM110C LHFPL3 CYBRD1 RFXAP ZNF566 P2RY6 MOG FAM218A S1PR2

Set: hsa-miR-106b
Link: http://www.targetscan.org/cgi-bin/targetscan/vert_70/targetscan.cgi?mirg=hsa-miR-106b
